cholesterol biosynthetic process
Dictyostelium discoideum, Gene Ontology annotations

The chemical reactions and pathways resulting in the formation of cholesterol, cholest-5-en-3 beta-ol, the principal sterol of vertebrates and the precursor of many steroids, including bile acids and steroid hormones.

Identifier: GO:0006695
Synonyms: cholesterol anabolism; cholesterol biosynthesis; cholesterol formation; cholesterol synthesis
Parent terms: is a cholesterol metabolic process; is a sterol biosynthetic process; is a secondary alcohol biosynthetic process
Aspect: biological process
Evidence codes: IBA biological aspect of ancestor; IEA electronic annotation; ISS sequence or structural similarity

Genes annotated directly (4):
- mvd (diphosphomevalonate decarboxylase): involved in, IEA
- ebp (hypothetical protein): involved in, ISS; IEA
- fdfT (farnesyl-diphosphate farnesyltransferase): acts upstream of or within, ISS
- cas1 (cycloartenol synthase): involved in, IBA
